Gene list: Decreased pre-B Cell Number MP:0008209
Species: Mus musculus
Database: Enrichr library MGI Mammalian Phenotype Level 4 2024
Set type: genes associated with a phenotype
Resource: http://www.informatics.jax.org/

Genes (57):
- Abl1 (Abl proto-oncogene 1, non-receptor tyrosine kinase)
- Aff1 (AF4/FMR2 family, member 1)
- Arid3a (AT-rich interaction domain 3A)
- Asxl1 (ASXL transcriptional regulator 1)
- Atm (ataxia telangiectasia mutated)
- Atp11c (ATPase, class VI, type 11C)
- Bcl2 (B cell leukemia/lymphoma 2)
- Blnk (B cell linker)
- Ccnd3 (cyclin D3)
- Cd24a (CD24a antigen)
- Cd79a (CD79A antigen (immunoglobulin-associated alpha))
- Cd79b (CD79B antigen)
- Cxcl12 (C-X-C motif chemokine ligand 12)
- Cxcr2 (C-X-C motif chemokine receptor 2)
- Dck (deoxycytidine kinase)
- Dkc1 (dyskeratosis congenita 1, dyskerin)
- Dsg3 (desmoglein 3)
- Ewsr1 (Ewing sarcoma breakpoint region 1)
- Flt3 (FMS-like tyrosine kinase 3)
- Flt3l (FMS-like tyrosine kinase 3 ligand)
- Fzd9 (frizzled class receptor 9)
- Hax1 (HCLS1 associated X-1)
- Hspa9 (heat shock protein family A (Hsp70) member 9)
- Htra2 (HtrA serine peptidase 2)
- Ifng (interferon gamma)
- Ighm (immunoglobulin heavy constant mu)
- Ikzf1 (IKAROS family zinc finger 1)
- Il2rg (interleukin 2 receptor, gamma chain)
- Inpp5d (inositol polyphosphate-5-phosphatase D)
- Jak3 (Janus kinase 3)
- Kat6a (K(lysine) acetyltransferase 6A)
- Kmt2e (lysine (K)-specific methyltransferase 2E)
- Lrrc8a (leucine rich repeat containing 8A VRAC subunit A)
- Mgat5b (mannoside acetylglucosaminyltransferase 5, isoenzyme B)
- Msi2 (musashi RNA-binding protein 2)
- Myb (Myb proto-oncogene, transcription factor)
- Mzb1 (marginal zone B and B1 cell-specific protein 1)
- Nbn (nibrin)
- Pdia6 (protein disulfide isomerase associated 6)
- Pfdn1 (prefoldin 1)
- Pik3r1 (phosphoinositide-3-kinase regulatory subunit 1)
- Pole3 (polymerase (DNA directed), epsilon 3 (p17 subunit))
- Polg (polymerase (DNA directed), gamma)
- Prkdc (protein kinase, DNA activated, catalytic polypeptide)
- Rad50 (RAD50 double strand break repair protein)
- Rag2 (recombination activating gene 2)
- Relb (Relb proto-oncogene, NFKB subunit)
- Rnf8 (ring finger protein 8)
- Sgpl1 (sphingosine phosphate lyase 1)
- Socs1 (suppressor of cytokine signaling 1)
- Spi1 (Spi-1 proto-oncogene)
- Tcf12 (transcription factor 12)
- Tcf3 (transcription factor 3)
- Tet2 (tet methylcytosine dioxygenase 2)
- Twsg1 (twisted gastrulation BMP signaling modulator 1)
- Vpreb1a (V-set pre-B cell surrogate light chain 1A)
- Wbp1l (WW domain binding protein 1 like)
